Organism: Rattus norvegicus
Source: Rat Genome Database disease ontology annotations
Evidence codes: ISO sequence orthology

Genes annotated directly (1):
- Dpp9 (dipeptidyl peptidase 9): ISO from OMIM; ISO from ClinVar PMID:25741868

Disease: Immunodeficiency 111
An autosomal recessive immunologic disorder characterized by childhood onset of failure to thrive, skin manifestations, pancytopenia, and susceptibility to recurrent infections. Caused by homozygous or compound heterozygous mutation in the DPP9 gene on chromosome 19p13.
Identifier: DOID:9008764
Synonyms: Hatipoglu immunodeficiency syndrome; HATIS; IMD111
Parent terms: is a pancytopenia; is a primary immunodeficiency disease; is a Failure to Thrive; is a Skin Manifestations
